Organism: Macaca mulatta
Source: Gene Ontology annotations
Aspect: molecular function
Evidence codes: IBA biological aspect of ancestor; IEA electronic annotation

Genes annotated directly (3):
- ASMTL: enables, IBA; IEA
- ENPP3 (ectonucleotide pyrophosphatase/phosphodiesterase 3): enables, IBA; IEA
- LOC106995141 (putative bifunctional dTTP/UTP pyrophosphatase/methyltransferase protein): enables, IBA; IEA

Genes annotated directly: enables, IEA (5):
ENPP1 DCTPP1 ITPA NUDT15 DHX9

Further genes annotated to more specific terms (4):
A0A5F7ZE21, A0A5F7ZFW5, DUT, NUDT1

GO term: nucleoside triphosphate diphosphatase activity
Catalysis of the reaction: a nucleoside triphosphate + H2O = a nucleotide + H+ + diphosphate.
Identifier: GO:0047429
Synonyms: nucleoside-triphosphate diphosphatase activity; nucleoside-triphosphate diphosphohydrolase activity; nucleoside-triphosphate pyrophosphatase activity
Parent terms: is a pyrophosphatase activity
Child terms with annotated genes: dUTP diphosphatase activity (3); 8-oxo-7,8-dihydroguanosine triphosphate pyrophosphatase activity (2); dATP diphosphatase activity (1); 8-oxo-7,8-dihydrodeoxyguanosine triphosphate pyrophosphatase activity (2); dITP diphosphatase activity (1); ITP diphosphatase activity (1); UTP diphosphatase activity (2); XTP diphosphatase activity (1); ATP diphosphatase activity (3); dCTP diphosphatase activity (1); 2-hydroxy-ATP hydrolase activity (1); 2-hydroxy-dATP hydrolase activity (1)
